# PMC3040305-10585 2010 9367 MOESM1 ESM.xls-Suppl Table S3 - TranscriptVenn-STZ Down

Organism: Homo sapiens
Source: Enrichr library Rummagene signatures
Set type: gene sets mined from supplementary tables of open-access papers
Resource: https://rummagene.com/

Labelled down (262):
ABHD17C, RNF144B, COBLL1, INHBB, FOXA2, SLC27A2, AGR2, SLC6A6, CKB, FRY, LAD1, EHF, JAG2, MROH6, CCNYL2, RHPN2, RGL3, KHK, MUC5B, AKTIP, PLLP, ANXA9, RNF208, TMEM63A, PPDPF,
RPL39L, EREG, EZR, PPP1R9A, RNF141, MCRIP2, TMEM61, MUC15, RAB25, CD9, RAPGEF5, PTK6, FUT9, SLC25A45, EEF1A2, F5, GOLT1A, CLDN7, PSG9, PLS1, IMPA2, AGPAT3, CDC50B, MPZL2, LRRC8B,
INF2, OCLN, AGR3, CGNL1, DOP1B, LMO7, TJP3, RAB3D, CCNB2, CCNYL1, TJP2, GCHFR, NTHL1, SLC29A2, CDKN2D, PSG3, SLC1A1, FA2H, OVOL2, HOOK1, LYN, NKD2, MAPK13, CEACAM5, GGCT,
SLC39A11, ATP6V0E2, CEACAM7, SLC44A4, SPINT1, TTC9, PCBD1, SYK, NBEAL2, PAK6, GPR160, KCNV1, ADAP1, CCDC125, FBP1, KIF13B, ITGB2, MUC20, PRRG4, TSPAN1, TMC5, ELF3, MAL2, BTG3, RASSF5,
ATP2C2, IL7, CRYBG2, MUC1, CAPN8, MKNK2, ABCA12, FOXA1, ESRP1, ARRDC1, ISG20, PKIB, PRODH, RHPN2P1, GPD1L, TFAP2C, S100A4, EPB41L4B, ACOT4, KATNBL1, SCNN1A, TMPRSS11E, GCNT3, BLVRA, PROM2,
PSG4, ALDH3A1, ADAM8, AP1S3, WFDC3, ERMP1, PM20D2, SH3BGRL2, SEMA4D, FYCO1, GRB7, TC2N, EXPH5, SPDEF, SECTM1, PSG8, ANKRD22, FUT2BP, SH3YL1, CYSLTR1, EPN3, RHPN1, ARFGEF3, BRI3BP, HDHD3,
SPTBN2, NPNT, ANO1, SLCO4A1, IGFBP2, PSG7, ARRB1, CORO1A, ST6GALNAC1, NHERF2, PTAFR, TMC4, MUC4, CLDN3, VSTM2L, ERBB3, S100A14, PLAAT3, LEMD1, CCNYL3, IRX3, RASEF, ST3GAL5, DMPK, TMEM45B,
B3GNT3, PLEKHB1, EPB41L5, NAPRT, TMEM125, MB, ARHGEF16, AREG, FAM110A, CAMSAP3, BUB1B-PAK6, CARMIL2, GATM, GRHL1, NUP210, ABHD11, REPIN1, ZDHHC21, NOTCH3, MAB21L4, FUT2, SIGIRR, KRTCAP3, ESRP2, BSPRY,
SORL1, PLEKHA7, LRATD1, AIF1L, HMGA1, SYNGR2, SLC60A1, PSG1, IL18, CCDC141, CYB5A, CDCA7L, ABCG2, UCP2, PSMB10, HPGD, CCL26, PTGES, ELMO3, SMPDL3B, SLC16A14, GALNT12, SH3GLB2, CEACAM6, FXYD3,
ZNF750, RNF43, SAPCD2, MYO5C, TMPRSS4, RAB38, CTNNBIP1, ADGRF1, CST3, CEACAM1, NMNAT2, LYPD3, GRTP1, SLAIN1, ABCC3, COBL, SGPP2, CCDC88C, GULP1, PRR15L, BCAN, SLC67A1, THEM6, STING1, PSG6,
DOCK9, KRT15, MBP, GSAP, TMEM62, CRB3, PRLR, LAMA5, MARVELD2, LLGL2, LIMA1, FGFBP1

Study: PMC3040305
